Organism: Drosophila melanogaster
Source: FlyEnrichr library GO Biological Process GeneRIF
Set type: genes linked to the term through PubMed papers that mention both

Genes (13):
- Myc (Myc)
- toy (twin of eyeless)
- ato (atonal)
- Inx3 (Innexin 3)
- hb (hunchback)
- Ire1 (Inositol-requiring enzyme-1)
- oc (ocelliless)
- dac (dachshund)
- sca (scabrous)
- eya (eyes absent)
- salm (spalt major)
- gl (glass)
- wg (wingless)

Gene list: compound eye morphogenesis (GO:0001745)
